# digestive gland

Organism: Homo sapiens
Source: Harmonizome dataset TISSUES Experimental Tissue Protein Expression Evidence Scores
Set type: tissue
Association: protein-tissue associations by integrating evidence from experimental studies
Measurement: association by data aggregation

A gland, such as the liver or pancreas, that secretes into the alimentary canal substances necessary for digestion. (BRENDA Tissue and Enzyme Source Ontology, BTO_0000345)

Genes (1643):
SPTA1 EEF1A1 PPAN IGF2 DSP NRIP1 FASN HSPG2 PRSS1 FLNA PPAN-P2RY11 SPTBN4 HP CSPG4 WDFY3 ELOA3BP CCDC198 POLR1C SPTB GPI NHERF4 ALB ELOA3P AKAP9 COX7B
GCG AHNAK2 CPS1 FBL CFH CFB VMP1 CALM2 CALM1 TAGLN ATP5F1C NPC2 BTG1 PSMB7 PSMB5 PSMB4 RPL12 ENO1 GHITM RPL18A SAMD4B CDC42EP4 TIMP1 NUCKS1 XRCC5
XRCC6 BHMT FTL REG1A REG1B HES1 SPATA17 HLA-B HLA-A RASA3 ACTN1 BEX3 ACTN4 GDI2 SERF2 COX5B TUBA1C TUBA1B TUBA1A GPC3 ORM1 ALDH3A1 CALR CYP2D6 CCNI2
MYH7B PAH PAM DCN RFPL4A CTRB1 YBX1 NCOA1 NCOA4 FBN1 UBA52 NID1 HNRNPA1 HSPD1 TPI1 CTSA CTSB CTSD PNLIP NACA CACTIN-AS1 USP11 CHCHD2 RPL7A NUDC
GSTA1 YWHAQ YWHAH YWHAB YWHAE PLD3 RPSA2 PPIB PPIA TF CPA1 ITGB1 RAN FGG FGA FGB CEL HERC2 HLA-DQA1 XBP1 SST DYNLL1 COL1A2 MORF4 DDX24
RPL37A FOS SOD2 SOD1 VWA1 SERPINA3 FOXRED2 RABAC1 RPS27 RPS24 RPS25 RPS23 RPS20 RPS21 RPS29 TMBIM6 TMSB4X VHL PEBP1 SSR1 SSR2 APOC2 PGK1 OS9 ARG1
TMED4 TMED2 TMED9 HNRNPK HNRNPC HNRNPF CD59 H4C3 EWSR1 SERINC1 HMGCS2 HPX OAZ1 EEF1G EEF1D RPL8 RPL9 RPL6 RPL4 RPL5 RPL3 SCD RPL7 SEBOX IGHG1
ITM2B PTGES3 ECH1 NOP53 CYP2A6 HSPA1A LAPTM4A RACK1 FTH1 PRKCSH MT2A PSMD2 DKK3 TUBB CTNNA1 GP2 COL18A1 NMT1 PTTG1IP GRINA B2M PSAP APP IGFBP3 IGFBP7
TXNIP CLIC1 H3-3B H3-3A CSNK1A1 ATP5F1A LMNA KRT7 KRT8 SPTBN1 H2AZ1 UBE2D3 APOE APOB APOH LGALS3BP ACADVL ATP5F1B ATP5F1E CLPS NHERF1 CPE KRT17 KRT19 KRT18
SERPIND1 IGHV1-69 HSPB1 PEDS1 HDLBP CELA2B TMEM59 PRPF8 PRPF6 TMSB10 AGR2 TRIM28 MYL12A NAP1L1 CANX SLC27A5 SKP1 AHCY DDX5 HLA-C HLA-E NRBP1 MST1 FUT8 DDX39B
ACTB ETS2 JUN WARS1 UBB UBC DAZAP2 PKM ALDH2 NONO EIF3C PPY PTBP1 ARL6IP1 TIMM50 TKT LY6G5B UQCRH C4BPA BTF3 NNMT PSMA2 PSMA7 EIF3CL HMGB1
TGM2 EIF3H EIF3I EIF3L EIF3A EIF3E EIF3F ANXA1 ANXA2 ANXA5 RPL35A GCN1 AHSG PFN1 HYOU1 GATM CALD1 SERPINC1 ACSM2B UCHL1 FLNB RAB7A DEPP1 TXN PRC1
ZFP36 SNX17 SPINT2 EEF1B2 APOA1 SPARC DBI AFP PRDX3 PRDX1 ALDH1A1 RBP4 RHOA DHRS2 TPR HRG SET CTRB2 TMED10 IGHA1 RPL37 RPL31 NDUFB8 PHB1 ANG
P4HB C12orf43 TDO2 IGLC1 ITIH1 ITIH3 ITIH2 ITIH4 MYL6 SURF4 YJU2B GRN ATP1A1 RAC1 VCL VCP UTRN CAP1 ADH4 HSP90B1 HLA-DRB1 FN1 STOML2 GNAS C1S
HBB NAPA TMEM123 EIF1 S100A6 RPS3A MAGED1 PDE4DIP F2 HMGN2 A1BG CPB1 CRP CD63 SERPINF1 SPP1 CD74 NQO1 TPM3 TPM1 CCT6A PERP GAPDH SLC3A2 EIF4G2
EIF4G1 TACC2 RPL38 RPL34 RPL35 RPL32 RPL30 ATF5 ATF4 RPL23A BSG TSC22D1 CXCL8 NDUFA8 EIF5 EIF6 SDCBP RBM4 RBM3 RBMX TGFBI MID1 CCT3 CCT7 CCT4
CCT5 ATP1B1 RPL27A PGAM1 AKR1C1 HMGA1 ADH1B ADH1A SLC30A8 RPL13A LRPPRC FDPS CHGB DRAP1 PNISR RPLP2 RPLP1 RPLP0 APOA2 HBA1 PSMC2 PSMC4 PSMC5 PHB2 LUC7L3
SQSTM1 NF1 LASP1 AZGP1 MYBPC1 MDH2 MDH1 AKT1 SRP14 SERPINE1 C4A PDLIM1 CAPNS1 TM4SF1 TM4SF4 SLC25A3 RTN4 RAB1A SON UGP2 CELA3B CELA3A PDIA6 PDIA3 CD164
FGL1 TXNDC5 CYP2E1 ARPC1A AKR1C3 CLU KNG1 LMAN2 ACTG1 IDH1 RPS15A QARS IFITM3 CTRC NPM1 SCG5 SERP1 RPL41 SEPTIN7 SARAF BCAR1 CD99 SOX4 ABCC8 LDHA
LDHB CFL1 SERPINH1 COX4I1 UQCRC2 CFHR1 TUFM SRSF5 SRSF3 SRSF2 TALDO1 NUCLEOLIN ARHGDIA USH1C CES1 HBA2 SMPDL3A RPL36A ZRANB2 CLTC SNRPN SNRPB SNRPC RPS13 RPS12
RPS11 RPS10 RPS17 RPS16 RPS15 RPS14 RPS19 RPS18 EIF4A1 EIF4A2 APCS AMY1C DHCR24 FOSL1 AMBP VIM AP2M1 AGL AGT MEG3 CSDE1 COL1A1 ARF1 CD44 CD46
SMARCA5 HSP90AB1 PTP4A1 PA2G4 OR4F3 SUMO2 CYP3A4 HLA-DRA MIR1244-1 SACS PRKCA RPL14 RPL15 RPL17 RPL10 RPL11 RPL13 RPL18 RPL19 MORF4L2 SAT1 SSBP1 ERRFI1 GDF15 IAPP
MYH11 MYH13 MYH14 MIF A2M FAU AMY2A CHTOP PCBP2 PCBP1 C1QL3 TAGLN2 GSN PABPC1 ID1 CELA2A RRBP1 SERBP1 SAA2 SAA1 PPM1G C9 C3 C2 CP
SRP9 ARPC3 DDX17 MGLL SFPQ PCSK1N DLK1 TXNRD1 IQGAP1 IQGAP2 IQGAP3 ATP6V1G1 OSTC RPS27A SERPING1 LY6E SERPINA1 HSP90AA1 SCP2 HSPA5 HSPA8 GC HNRNPDL TTR RPN2
SEPHS2 RPS4X SLC25A6 SLC25A5 RPS7 RPS6 RPS5 RPS3 RPS2 RPS9 RPS8 RPSA RPL29 RPL28 RPL24 RPL27 RPL26 RPL21 RPL23 RPL22 ZUP1 NEURL1 COL3A1 CYP2C9 CYP2C8
SLC2A1 MCRIP2 GOT2 STMN1 STMN3 ACTA2 PEA15 MGAT4B BZW1 TPT1 MYH2 MYH3 MYH1 MYH6 MYH8 MYH9 PNLIPRP1 APLP2 CD300LF TBC1D3P2 HBG2 GPX3 GPX4 LRRC75A EIF4B
SND1 RPL10A USP1 PLG ALDOA ALDOB CAVIN1 ITGA3 IGF2R CKS1B ABAT CFI MAGT1 ERGIC3 CALM3 DLGAP4 MYDGF MPDU1 LPCAT3 PDK4 SEC61A1 DDIT4 GOLGA8A RAB3GAP2 PSMB6
PSMB1 BEX1 FOXN3 SELENOF PHAX SLC17A5 MTCH1 SYT5 MCL1 ODC1 BCLAF1 FKBP1A AGXT PCNA C14orf119 UFD1 ILF3 ILF2 PPT1 ADAM15 PCSK2 CDC37 DYNC1I2 CLINT1 C4B
ACACA PLA2G2A SERPINB6 KLHDC3 SPATA13 EZR GDI1 MPC2 SYNCRIP PDXK SNRPD2 LGMN ADIPOR1 TPD52L2 SLC25A37 SLC25A39 EEIG1 NPLOC4 ORM2 ALDH3A2 PSMD13 EEF1A2 CALU ZFHX4 PABIR3
PFN2 PPA1 DCXR NFYC TLE5 IFI30 CD24 LSM4 H1-4 SMARCC2 SLC38A2 YBX3 ERH IDI1 HNRNPAB HNRNPA3 TYMP CTSK CTSL UBA1 GLUL SDS IP6K2 ACOT13 SYNGR2
USP14 SUPT5H RHBDD2 SI GSTA2 STRAP SIGLEC14 CNBP PPIG NAA50 EPHA2 RRM2 CYP3A5 SRSF11 SRSF10 RWDD2B SLC4A4 DCTN2 MAT1A HNRNPR C1QBP SNRNP200 IFNB1 MAP4 PDHB
TUG1 RELA HDGF FDFT1 GPS1 GLO1 TTC17 SNORD1C SFRP2 EIF1B EPCAM WBP2 COL6A2 TCEAL9 RTRAF P2RX5 HSPBP1 FBH1 DST OCIAD1 CHI3L1 MYADM COMT AKR1B1 ZNF148
SERPINA4 SERPINA5 SERPINA6 ANP32B TAT SYAP1 COX6C NASP AUP1 RIC8A C2CD4B RPS26 RPS28 ATRX CHMP1A TMBIM1 NOSIP WDR1 COX6A1 ATP6V1E1 KRTCAP2 HSD17B4 RFC5 CBX5 MRPS12
PFKP SSR4 APOC4 APOC3 APOC1 HM13 OXA1L CHURC1 CKAP2 CKAP4 BCL2L1 CPA2 TMEM50A TMED3 HNRNPU CD55 GTF3C5 GARS1 NAXD EEA1 CHID1 SERINC3 ERO1B DCAF7 HMGCS1
HPD TMEM69 ITM2A PDXDC1 OARD1 WDR45 KLF6 VPS29 RARS1 PHGDH MRPS18B NOP14 LCN2 EPRS1 LEPROT DGCR2 NAA20 QDPR HSPA1B LAPTM4B PRSS3 MAT2A CYP2C18 DARS1 PIH1D1
S100A11 S100A10 S100A16 UBL5 SAP30BP PSMD8 YEATS2 HDAC7 PI4KAP2 MAN1A1 ATIC RSL1D1 UBE2L3 PLAU PLAT DHX9 PHLDA1 LRPAP1 SMAD3 PNN SYPL1 IGFBP1 IGFBP4 IGFBP5 BRD4
BRD2 ASAP1 SRRM1 SRRM2 MFGE8 OGDH PEG10 H3-5 RAP1B LDLR MYF5 MYOD1 TFG FNDC4 LLGL2 MARCKS KRT5 CRABP2 CHMP2B PHC2 MACROH2A1 NUP85 MRPL49 ECE1 CAV1
SIGMAR1 ZNHIT1 ATP5ME ATP5PD ATP5PO MPZL2 SLC40A1 KRT10 NBPF1 TM9SF3 TM9SF2 ACAA1 ARIH2 FUS CLK1 KPNA6 KPNA2 PBXIP1 TAF7 PSMA3 ITPRID2 MGST1 VAPA PMEPA1 SYCN
PPDPF MYL12B ABHD2 ANKRD36 AK2 TBCB ZXDC SEC11A SEC11C ERP29 ABCA12 MAEA PLGLB2 TIMP3 TIMP2 SLC7A5 SLC7A2 IPO5 PAQR3 CMPK1 RAD21 PELO FUT6 MT1E CERCAM
NOP56 IRF2BP2 USP34 SHMT2 SHMT1 JUP LTAP1 CTNND1 NPAS2 FSTL1 AKR1A1 CYP2C19 TMX2 ERAL1 ATP6V0C COL5A1 LAMP2 LAMP1 ASAH1 NCAPH PARP1 EIF3D EIF3G CD81 BNIP3L
PPL TICAM2 REEP5 ARL6IP5 ARL6IP4 LONP1 NDUFAF3 PRKAR1A FAM182B NDFIP1 CIB1 UQCRQ UQCRB PSMA1 PSMA4 PSMA5 UBR4 CCNC CCNI A1CF GSTP1 SDHA SDHC SDHD CAPZB
AHSA1 GSTO1 HMGB2 EIF3K EIF3M EIF3B DNAJB1 DNAJB6 GRSF1 SAE1 CAST TMSB15A ANXA4 ANXA7 PMS2 PGM1 BCAP31 VPS35 PXN THY1 TARDBP ANGPTL3 IL32 PLA2G1B ETF1
GNB1 GNB2 ACSM2A PRELID1 PPP6R2 PPP6R1 FLNC APLP1 HNRNPH1 HNRNPUL1 PAIP2 DCAF11 UROD ANPEP EI24 GALNT2 SELENBP1 COPB1 COPB2 NEUROD1 MAP4K4 MMADHC HAX1 XPO1 CIRBP
PRDX6 PRDX5 PRDX4 PRDX2 IFI27 SEC16A ACADM SORD FXYD1 MAFB G6PC2 SELENOH RHOB HIGD1A HSPE1 EIF2S2 MICB DHRSX ECHS1 ENG VKORC1 PRSS23 SRPRB MASTL WAC
TLN1 TMEM167A RNASE9 TOMM20 TOP2A IDH3B VEGFA SLC38A4 EXOC3 COTL1 CENPF HACD3 BOLA2 NDUFB9 RBM39 SH3GL1 UGGT2 UGGT1 ECHDC2 GAD2 GABARAP MANF HIC1 HARBI1 TPP1
MYLK YME1L1 GORASP2 ATP5MC3 PSMF1 TCEAL4 ASS1 ATP2A2 ATP2A3 PIPOX ATG4D DPYSL3 ASGR2 HLA-DPA1 DNAJA1 NPTX1 MYO1D MYO1C LGALS1 TAX1BP1 TAX1BP3 ZFAND5 SLC39A14 CHD2 CHD5
CHD4 CAPG CYRIB ZFP36L2 ADH6 ADH5 IL6ST BHMT2 SLC37A4 YIF1A DDX21 PTCD3 UBE2I SLC44A4 C1R TPX2 ACTR3 GDE1 LARP1 LARP7 CDKN1C CDKN1A S100A4 GNG10 COPZ1
RUVBL2 LUM TFRC TFR2 INSIG1 CCDC39 PLK1 PLK2 CWC15 MAGED2 SMC1A TRIM41 NRDC PFDN1 PFDN5 DDOST HMGN3 HMGN1 CRIP2 MDM2 CPB2 WWTR1 AOX1 SERPINF2 SREBF1
FTCD GANAB RGPD4 RAB2A SHISA5 TPM2 ZFAT MS4A14 FSCN1 VARS1 RDH11 CD151 HPGD TACC1 RPL39 RPL36 PLPP3 SDF4 DRP2 SLC2A11 SARS1 HERPUD1 BAAT DNTTIP2 TSC22D3
IARS1 FGFR1 CXCL2 COXFA4 NDUFA5 NDUFA1 CSE1L MARCKSL1 EBNA1BP2 SLC39A1 RBM6 RBM5 CAT ARSA HEXA UFC1 TRAM1 VAMP8 PLEKHB2 SEC13 WASF2 YWHAZ FLII LITAF CCT8
CCT2 ASPH TOB1 TNIP1 IMP3 SNX3 SNX5 SELENOW MED15 MLEC CNN2 TUBB6 COPRS APEX1 CHGA MSN CDC42 LARS1 KTN1 TTN HIF1A PRKAB1 PAX6 DDR1 CALN1
CCN2 HADHB HADHA LRRC59 MT-ATP8 PSMC3 MARCHF6 EHHADH EPB41 MATR3 MCM7 MCM5 SART1 CYP4A11 OR10A5 AFM PPP1R11 SCARB2 CCNB1 TPD52 PCBD1 IRAK1 SERPINE2 PDLIM5 C11orf58
QKI KPNB1 RTN3 HGD HUWE1 BUD23 RAB18 RAB10 RAB14 TMEM248 TMEM245 PON2 EHD1 GLUD2 GLUD1 UGT1A1 PDIA4 RIDA FABP1 CROCC PRMT5 PLIN2 PLIN3 JUNB CELF1
CD14 RHOF DDB1 GNL3 MTDH EPAS1 H1-10 H1-0 SNORA29 ZNF207 IDH2 CTRL RNH1 SCG2 SQOR PAICS PTMAP7 IMPDH2 PROKR1 JTB KEAP1 IMMT MAPRE1 MAPRE3 SEPTIN9
SEPTIN2 YARS1 ALDH7A1 KDELR1 ST13 PLEC CSRP1 NFE2L2 NFE2L1 ZC3H11A CYB5R3 TGOLN2 CD9 NUSAP1 GOLGA2 GOLGA4 GOLGA7 PTMS TRAP1 ELF3 RNF10 COL4A2 COL4A1 ATP6V0E1 UQCRC1
EIF2B1 TMEM14C CFHR2 CFHR3 CFHR4 TARS1 PSMA6 NDRG1 NDRG2 SRSF7 SRSF1 SF3B3 EIF2AK1 PIGT PUF60 SAP18 NHP2 CRYZ EIF2A GOSR1 CDK5RAP3 GUK1 ATP5MG ARHGDIB SHC1
SPDYE3 KLK1 NDUFS2 NDUFS3 NDUFS5 CLTA CPNE1 SNRPA SNRPG SPSB3 HINT1 EEF2 LIPA IFITM2 MTHFD1 RTCB ATP6AP1 RBBP7 NARS1 NAMPT CAPN10 COX7C RNASE4 CHORDC1 GNAI2
POMP RRAGC PTPRU MAP1LC3B SLC25A11 RAB11A CLDN3 CLDN4 MRFAP1 PARK7 VIRMA RHOBTB3 DAP LRP10 ARF3 ARF4 PAK4 SUB1 ARGLU1 CKB ANXA11 APMAP PTP4A2 GRB2 POLR2E
POLR2A TMEM230 ANKHD1 WASHC1 SUMO1 TMCO1 MIB2 SGK1 ACP1 GLS NT5C3A VAT1 CDK4 RER1 TBL1XR1 CFC1B CENPB UBXN4 ECI2 ECI1 TPTE LCTL PPP2R1A PGD ADAR
SF3A1 FAM223B CAPRIN1 SLC9A4 SLC9A2 MSMO1 HNRNPA2B1 AMY2B OAF NDUFAB1 PRR13 MARS1 MYOG CNOT2 CNOT7 STK25 ATP5PB DVL1 PSME2 PSME1 GRHPR CLSTN1 GSS CTNNBL1 SLC10A1
IDS SORL1 POLD2 ID2 CYB5A PCK2 PCK1 MRPL37 MRPL38 RSL24D1 POR ADI1 C6 C5 CS NFKBIA PPP1CB PPP1CA ZYX NUCB1 SRPRA PPP2CA NGRN ARPC2 ARPC5
ITPR2 ITPR1 LAP3 CDC50A PGRMC1 IGF1R HSBP1 COPA COPE ERLEC1 NPIPB3 COX8A TNPO1 PRG4 HNF1A RPL7L1 CCDC47 CST3 CYCS DDX3X GPX1 SLC22A1 HADH CCND1 CCND3
NDUFV1 DYNLRB1 CCN1 SRP72 PAF1 UGT2B4 OCLN CFC1 CYC1 THBS1 DSTN RAB34 DOK7 VSIR ARMC5 HSPA9 DAP3 SHROOM3 RPN1 CYP4F2 CYP4F3 ZNF600 TMSB4XP4 PRELID3B SLC25A1
VDAC2 VDAC1 TAPBP ACSL1 ACSL6 SLC1A5 CCNL2 SLC2A2 CEACAM6 SF3B1 SF3B2 ADD3 FMO3 TSEN2 IK GOT1 AMY1A DUSP6 DUSP1 TMEM106C SEMA4B SUMO3 SPCS1 SPCS2 CADM1
AHCYL1 CAPN2 CAPN1 PRRC2C FKBP4 FKBP8 SNU13 YIPF3 EIF4H BGN BLCAP STAT3 HBG1 BET1L SNHG32 ATRN SELENOK CHST3 ITGAV CRTAP AAAS TIMM44 ERGIC1 SPG21 GSDMD
OIP5 PTPN11 CHMP3 RPL36AL CHMP5 JPT1 BBOF1 PDK3 EBP PECR GOLGA8B DAG1 GGA2 PSMB8 PSMB3 PSMB2 COL14A1 TAP1
